PPIP5K2
Homo sapiens, miEAA, NPInter mature

microRNAs (70):
hsa-miR-499a-3p hsa-miR-595 hsa-miR-338-3p hsa-miR-516b-3p hsa-miR-3164 hsa-miR-16-2-3p hsa-miR-3194-5p hsa-miR-1200 hsa-miR-519b-3p hsa-miR-18b-3p hsa-miR-18a-3p hsa-miR-548t-5p hsa-miR-1299 hsa-miR-519a-3p hsa-miR-1323 hsa-miR-3140-3p hsa-miR-620 hsa-miR-17-3p hsa-miR-154-3p hsa-miR-507 hsa-miR-548e-3p hsa-miR-3166 hsa-miR-26a-2-3p hsa-miR-26b-3p hsa-miR-944
hsa-miR-616-3p hsa-miR-33a-3p hsa-miR-493-3p hsa-miR-129-2-3p hsa-miR-497-3p hsa-miR-138-1-3p hsa-miR-29b-2-5p hsa-miR-548o-3p hsa-miR-670-3p hsa-miR-548f-3p hsa-miR-596 hsa-miR-195-3p hsa-miR-6835-3p hsa-miR-2113 hsa-miR-582-3p hsa-miR-29c-3p hsa-miR-330-3p hsa-miR-130a-3p hsa-miR-557 hsa-miR-23a-3p hsa-miR-30b-3p hsa-miR-9-3p hsa-miR-654-3p hsa-miR-23b-3p hsa-miR-224-3p
hsa-miR-369-3p hsa-miR-3153 hsa-miR-598-3p hsa-miR-581 hsa-miR-29a-3p hsa-miR-145-3p hsa-miR-548a-3p hsa-miR-4267 hsa-miR-489-3p hsa-miR-370-3p hsa-miR-182-3p hsa-miR-380-3p hsa-miR-625-3p hsa-miR-33b-3p hsa-miR-219a-1-3p hsa-miR-648 hsa-miR-335-3p hsa-miR-544b hsa-miR-498-5p hsa-miR-92a-2-5p
